Organism: Xenopus tropicalis
Source: Alliance of Genome Resources disease annotations
Evidence codes: IEA electronic annotation

Associated genes (1):
- rps17 (ribosomal protein S17): implicated via orthology, IEA based on RPS17 (Hsa)

Disease: Diamond-Blackfan anemia 4
A Diamond-Blackfan anemia that has material basis in heterozygous mutation in the RPS17 gene on chromosome 15q25.2.
Identifier: DOID:0111890
Synonyms: DBA4; RPS17-related Diamond-Blackfan anemia
Parent terms: is a autosomal dominant disease; is a Diamond-Blackfan anemia
